positive regulation of leukocyte cell-cell adhesion
Bos taurus, Gene Ontology annotations

Any process that activates or increases the frequency, rate or extent of leukocyte cell-cell adhesion.

Identifier: GO:1903039
Synonyms: positive regulation of leukocyte adhesion; positive regulation of leukocyte cell adhesion; up regulation of leukocyte adhesion; up regulation of leukocyte cell adhesion; up regulation of leukocyte cell-cell adhesion; up-regulation of leukocyte adhesion
Parent terms: is a positive regulation of cell-cell adhesion; is a regulation of leukocyte cell-cell adhesion
Regulates: positively regulates leukocyte cell-cell adhesion
Child terms with annotated genes: positive regulation of T cell activation (113); positive regulation of monocyte aggregation (2); positive regulation of leukocyte adhesion to vascular endothelial cell (17)
Aspect: biological process
Evidence codes: IEA electronic annotation

Genes annotated directly (2):
- LCK (LCK proto-oncogene, Src family tyrosine kinase): involved in, IEA
- SKAP1 (src kinase associated phosphoprotein 1): involved in, IEA

Further genes annotated to more specific terms (129):
HSPD1, CD27, NFKBIZ, CD28, ICOS, NOD2, IHH, TNFSF9, STAT5A, AMBRA1, GCNT1, IGFBP2, CD44, VNN1, IL15, EFNB2, BOLA-DRB3, ITGB2, CARD11, PPP3CA, ICOSLG, FADD, ETS1, PYCARD, EP300,
CD40LG, IRAK1, KAT5, FCHO1, HSPH1, ZAP70, NKAP, AGER, SIRPA, PIK3R6, PTPN22, IL4, GATA3, FOXP3, CD6, IL7, BRD2, ZBTB1, CD276, HHLA2, SART1, EPHA4, IL2RA, XBP1, TFRC,
ZP3, CD47, DOCK8, FUT7, TNFSF14, AIF1, CCL5, BOLA-DOA, VSIR, VAV1, BOLA-DQA2, CD5, TRAF6, IGF2, TNFSF4, RHOH, TYK2, SOCS5, CYRIB, CD274, BOLA-DQB1, PTPRC, FUT4, NR4A3, FOXO3,
STAT5B, JAK2, CCDC88B, TMIGD2, LEP, ABL1, GLI3, IL1B, SELE, IL4I1, BMI1, RELA, IL6ST, IL21, CD80, ALOX5, SELP, DUSP10, IL6, TNFSF11, G5E5T5, NFAT5, IL1A, IL12B, SHH,
SOCS1, IL12A, CAV1, IL12RB1, SOX12, RAG1, CD81, IGF1, ST3GAL4, ANXA1, PCK1, A0A3Q1LT19, IL23A, F1MUR8, BOLA-DRA, NLRP3, CHST2, BOLA-DMB, RASGRP1, FBXO38, TNFRSF13C, CD3E, RASAL3, DPP4, B2M,
TGFB1, NCKAP1L, RHOA, BOLA-DRB2
